phosphatidylserine exposure on apoptotic cell surface (GO:0070782)
Mus musculus, miEAA, GO Annotations indirect mature

microRNAs (22):
- mmu-let-7b-5p
- mmu-miR-1199-5p
- mmu-miR-1224-5p
- mmu-miR-136-5p
- mmu-miR-190a-5p
- mmu-miR-1967
- mmu-miR-223-3p
- mmu-miR-290a-5p
- mmu-miR-292a-5p
- mmu-miR-298-5p
- mmu-miR-340-3p
- mmu-miR-466f-3p
- mmu-miR-466l-3p
- mmu-miR-466q
- mmu-miR-467f
- mmu-miR-541-5p
- mmu-miR-669c-3p
- mmu-miR-706
- mmu-miR-709
- mmu-miR-742-3p
- mmu-miR-758-3p
- mmu-miR-7b-5p
